establishment of protein localization to chromosome
Homo sapiens, Harmonizome dataset GO Biological Process Annotations 2023

The directed movement of a protein to a specific location on a chromosome. (Gene Ontology, GO_0070199)

Link: http://amigo.geneontology.org/amigo/term/GO_0070199
Set type: biological process
Association: gene-biological process associations from curated gene annotations
Measurement: association by literature curation

Genes (15):
ACD BRCA2 CTCFL H1-5 LRWD1 MACROH2A1 MACROH2A2 NABP2 NIPBL POT1 RUVBL2 SGF29 TERT WBP2 ZNF827
